GO term: protein-cysteine S-palmitoyltransferase activity
Species: Candida dubliniensis CD36
Database: Gene Ontology annotations
Description: Catalysis of the transfer of a palmitoyl (systematic name, hexadecanoyl) group to a sulfur atom on the cysteine of a protein molecule, in the reaction hexadecanoyl-CoA + L-cysteinyl-[protein] = CoA + S-hexadecanoyl-L-cysteinyl-[protein].
Identifier: GO:0019706
Parent terms: is a palmitoyltransferase activity; is a protein-cysteine S-acyltransferase activity
Aspect: molecular function
Evidence codes: IEA electronic annotation

Genes annotated directly (2):
- AKR1 (palmitoyltransferase): enables, IEA
- CD36_03650 (palmitoyltransferase): enables, IEA
